# OTX2 (orthodenticle homeobox 2) (part 5 of 7)

Organism: Homo sapiens
Source: UniBind robust binding sites
Method: ChIP-seq peaks with a well-placed motif match, within 1000 bases of a transcription start site; from most of the collection's experiments

Genes with a site, most supported first, continued:
ENSG00000213297, ZNF625, MAST1, GCDH, PRKACA, SMIM46, MED26, ENSG00000141979, GTPBP3, CCDC124, ELL, CRTC1, SUGP2, ARMC6, ENSG00000240673, ZNF826P, ZNF708, ZNF429, ENSG00000268438, ZNF91, ENSG00000279425, AC010511.1, ENSG00000277013, U2AF1L4, ENSG00000188223,
PSENEN, ENSG00000267120, HSPB6, PROSER3, RN7SL402P, NFKBID, ZNF829, AC016590.2, WDR87, PPP1R14A, SPINT2, CCER2, SARS2, FBXO27, ACP7, SUPT5H, ZNF780B, AKT2, PRX, SNRPA, ACTMAP, AXL, ZNF526, MEGF8, ZNF180,
CLASRP, QPCTL, SNRPD2, CCDC61, CALM3, PPP5D1P, TEAD2, PNKP, GARIN5A, EMC10, AC018755.5, ZNF613, AC011468.5, ENSG00000289102, ERVV-2, ZNF677, MIR512-1, ENSG00000267265, PPP1R12C, AC010327.8, ENSG00000267110, KMT5C, ZSCAN5B, ZSCAN5A-AS1, PEG3,
ZIM2, ZNF586, ZNF814, AC079779.1, MYT1L, ENSG00000290092, SNORA80B, AC009486.1, MIR3125, LOC100506474, OSR1, MATN3, PUM2, PFN4, KIF3C, DPYSL5, NRBP1, MRPL33, SPAST, ENSG00000286415, AC073218.1, AC006369.2, ENSG00000235009, LINC02613, TMEM178A,
EML4-AS1, MTA3, LOC107985876, RN7SL531P, PLEKHH2, ENSG00000276229, ENSG00000277809, SIX3, SIX3-AS1, RHOQ, SOCS5, ENSG00000222005, ENSG00000226473, RPS27A, CLHC1, MTIF2, CCDC88A, VRK2, AC068193.1, BCL11A, COMMD1, RN7SL51P, SLC1A4, LINC03050, ETAA1,
TPRKB, AC005041.5, MOGS, RNU6-685P, ENSG00000229560, SUCLG1, ENSG00000289076, ENSG00000186854, MIR4779, IMMT, AC009309.1, IGKV1D-42, FAM178B, UBTFL6, REV1, LOC105373514, SEPTIN10, XIAPP3, MTND5P28, CNTNAP5, CNTNAP5-DT, CYP27C1, AC011243.1, CACNB4, STAM2,
AC079790.2, ENSG00000280105, GRB14, GALNT3, RN7SKP152, RNU7-148P, B3GALT1-AS1, KLHL41, ENSG00000214369, ERICH2, ENSG00000234350, HAT1, ENSG00000279884, HOXD9, FKBP7, ENSG00000237298, ITPRID2, NCKAP1, ZNF804A, LOC105373780, ENSG00000235616, ENSG00000174325, WDR75, ASNSD1, ASDURF,
ENSG00000286165, HIBCH, MYO1B, MYO1B-AS1, NABP1, ENSG00000233766, RNU6-169P, MOB4, ENSG00000287299, ENSG00000289026, BMPR2, AC064836.3, FAM117B, INO80D, HMGN1P6, AC007879.3, PECR, TMEM169, ENSG00000279348, RN7SKP43, AAMP, PNKD, CNOT9, FEV, AC114803.1,
ENSG00000226666, ENSG00000272237, AC009410.1, PSMD1, SNORD82, DGKD, AC013726.1, ENSG00000248705, LOC124907998, ACKR3, ENSG00000220256, ANKMY1, DUSP28, PPP1R7, PASK, LINC03100, ENSG00000291147, AL034548.1, C20orf96, SOX12, ENSG00000234282, MRPS26, LZTS3, FERMT1, ENSG00000228482,
AL353612.1, AL354824.1, AL109838.1, SNORD17, PET117, INSM1, CST3, ENSG00000279322, ENSG00000226239, EIF2S2, ASIP, NCOA6, EDEM2, PROCR, AL136172.1, LOC100287792, AL391095.3, SNHG17, OSER1, OSER1-DT, LINC01260, ENSG00000232135, ENSG00000229900, PCIF1, AL162458.1,
AL133520.1, PTGIS, CEBPB-AS1, LINC01270, NFATC2, RTF2, STX16, ENSG00000233838, YTHDF1, PRPF6, ASMER1, RNU6-113P, AP000474.1, AP000146.1, MIR155, AP001442.1, AP001596.1, LINC01697, USP16, AF129075.2, LINC00189, ENSG00000156273, BACH1-IT1, KRTAP13-3, ENSG00000218125,
TMEM50B, SETD4, RNA5SP491, PIGP, ENSG00000289927, ZNF295-AS1, MIR6070, AGPAT3, ENSG00000231004, TRMT2A, RANBP1, ENSG00000188280, TMEM191A, P2RX6, ENSG00000284130, IGLV9-49, LOC124900476, SPECC1L, SPECC1L-ADORA2A, ENSG00000226912, ENSG00000277460, LOC124905171, HSCB, AC000035.1, THOC5,
NF2, RNF185, MIR3928, DRG1, LINC01643, MTCO3P20, MTATP6P20, FOXRED2, MIR659, POLR2F-AS1, CSNK1E, ENSG00000244627, TOMM22, ENSG00000228274, JOSD1, ENSG00000235513, TEF, ENSG00000285531, RNU6ATAC22P, AL121672.1, FP325332.1, GRAMD4, MIR6821, CAV3, RAD18,
TAMM41, TIMP4, CHCHD4, AC087591.1, SH3BP5-AS1, FCRL4P1, OSBPL10, ZNF860, RPSAP11, RNU7-110P, STAC, TRAK1, TCAIM, AC104187.1, CRIPTO, TREX1, WDR6, RBM6, SEMA3F, SEMA3F-AS1, SEMA3B, MIR6872, ENSG00000272762, POC1A, CACNA1D,
AC121764.1, RNU2-10P, ENSG00000237456, RNU6-139P, C3orf49, MAGI1-IT1, LOC105377146, ARL6IP5, GPR27, PROK2, LOC105377156, PPP4R2, LINC00960, CRYBG3, ENSG00000282527, LINC00973, FILIP1L, ENSG00000232830, MTND4LP3, MTND4P16, MTND3P6, RNU6-1308P, TRAT1, SLC9C1, CCDC80,
SPICE1, ENSG00000285943, POGLUT1, MIX23, HACD2, HEG1, LOC105374088, NUDT16-DT, NUDT16, ENSG00000251614, UBA5, ACAD11, TMEM108, PPP2R3A, RNU6-789P, NCK1-DT, PAQR9, LNCSRLR, ENSG00000279320, MBNL1-AS1, RNA5SP146, ENSG00000242536, IQCJ, ARL14, AC078795.1,
GPR160, PIK3CA-DT, SNHG33, EEF1A1P8, DVL3, ALG3, EEF1AKMT4, EEF1AKMT4-ECE2, SNORA63B, SNORA81, MIR1248, UTS2B, AC092966.1, RN7SL738P, NSD2, RPL7AP29, STX18, STX18-AS1, EVC2, AC097382.3, RNA5SP152, CPEB2, LAP3, NCAPG, DCAF16,
ENSG00000250039, LINC02473, SLC34A2, ENSG00000288940, AC097716.1, ENSG00000286212, RNU6-32P, LIAS, ENSG00000287182, YIPF7, COMMD8, LOC107986277, RNU6-410P, SRD5A3, ENSG00000288695, SHROOM3, RPL7P17, PAQR3, ENSG00000249307, HNRNPDL, AC067942.4, MAPK10, PTPN13, DMP1, PPM1K,
AC004054.1, ENSG00000289532, CXXC4-AS1, ENSG00000248778, SEC24B, ENSG00000250103, ENSG00000289096, ALPK1, MIR302C, MIR302D, MIR302A, MIR302CHG, MIR302B, PRSS12, SYNPO2, EXOSC9, ENSG00000250341, ENSG00000248924, GUSBP5, MIR7849, SLC10A7, ENSG00000288998, PRMT9, ENSG00000287292, MAB21L2,
GATB, LOC105377543, ENSG00000289179, ENSG00000289149, SPCS3-AS1, AC019193.3, STOX2, UFSP2, CFAP96, ENSG00000253013, CYP4V2, FLJ38576, AC107050.1, LINC01262, FRG1, FRG1-DT, MLLT10P2, ENSG00000250619, MIR6131, LOC107986376, AC025754.1, SNORD72, ENSG00000177738, NNT, AC025175.1,
CDC20B, ENSG00000279883, PLK2, ZSWIM6, ENSG00000288936, IPO11, BDP1, HMGN1P12, GCNT4, CRHBP, AGGF1, ENSG00000251605, SCAMP1, SCAMP1-AS1, ENSG00000251675, RPS23, AC026782.2, ENSG00000245526, MIR3660, ENSG00000225165, RNU6-308P, AC008840.1, ST8SIA4, ENSG00000289912, ENSG00000254106,
STARD4, ENSG00000258864, ENSG00000250891, TNFAIP8, SNX2, SNX24, CEP120, ENSG00000248752, C5orf63, ENSG00000279446, PRRC1, CTXN3, ACSL6-AS1, MACROH2A1, AC026691.1, CDC23, ZMAT2, PCDHB14, ENSG00000279983, PCDHGC5, ARAP3, AC005592.1, ENSG00000288774, FBXO38, ENSG00000247199,
AC011374.1, RPL36AP20, GRIA1, LINC01861, AC134043.2, AC008708.1, AC008705.2, FBXW11, ENSG00000288799, ENSG00000289493, MSX2, HRH2, ZNF879, AC008443.9, AL392183.1, MYLK4, ENSG00000229282, PAK1IP1, RANBP9, ENSG00000274212, ATXN1, ENSG00000229931, ENSG00000272269, ENSG00000225832, AL031775.1,
H3C6, H3C7, H2BC9, LOC100131289, ENSG00000217862, H2AC14, H4C12, AL358933.1, ZSCAN16-AS1, ZSCAN12, ENSG00000286819, Z98745.2, ENSG00000235559, ENSG00000225173, GNL1, PRR3, ENSG00000222895, SNORD84, HSPA1A, HSPA1L, WHR1, DXO, TAF11, TCP11, ZNF76,
MIR5690, ENSG00000288747, CLPSL2, PPIL1, C6orf89, MDGA1, GUCA1B, TBCC, CUL7, RCAN2-DT, ADGRF5, ENSG00000164393, LOC128031835, ENSG00000146147, BMP5, ENSG00000231441, SCAT8, OGFRL1, AL591030.1, LCA5, SH3BGRL2, IBTK, PRSS35, ENSG00000287789, MAP3K7,
AL590608.1, LIN28B, ENSG00000238055, CCDC162P, CD164, RNU6-1115P, LOC124901497, TSPYL4, RNF217, ENSG00000255330, TCF21, AL445190.1, ENSG00000272446, HIVEP2, UTRN, AL023806.1, ENSG00000289851, DCPH1, AL078582.1, SCAF8, AL031773.1, AL355297.3, AL360169.1, SOD2, MAP3K4,
AL049612.1, PDCD2, GPR146, C1GALT1, GLCCI1, AC011891.2, AHR, ENSG00000289109, HOXA5, TAX1BP1, TAX1BP1-AS1, AC007036.1, ENSG00000237004, AC007350.1, VPS41, ENSG00000290065, HECW1, AC005537.1, SEPTIN7P2, ENSG00000291208, ENSG00000285536, ENSG00000288798, LOC124900240, CHCHD2, MIR4283-1,
ZNF273, LOC100533634, GUSB, BAZ1B, ENSG00000222024, TMEM243, DYNC1I1, ENSG00000231764, CCZ1P1, ENSG00000284707, LMTK2, ZNF655, ENSG00000272647, ZSCAN25, AC073842.1, LAMTOR4, ENSG00000288976, ENSG00000184414, ENSG00000289886, PLOD3, ZNHIT1, MYL10, FBXL13, ARMC10, SLC26A5,
ENSG00000225329, ATXN7L1, CDHR3, AC004917.1, HBP1, SMIM30, ENSG00000289630, TES, ENSG00000279086, ZNF800, METTL2B, GARIN1B, OPN1SW, TSPAN33, AHCYL2, ENSG00000274500, CYREN, AC083862.3, AC091736.1, TRPC6P8, ENSG00000223657, AC083880.1, SSBP1, WEE2-AS1, TRBV3-1,
TRBV25-1, ZYX, FAM131B-AS2, ENSG00000290816, ZNF398, ATP6V0E2, ATP6V0E2-AS1, GALNT11, ENSG00000214106, PAXIP1-DT, ENSG00000228806, ENSG00000274637, RNF32, RNF32-DT, LINC00689, KBTBD11-OT1, FAM86B3P, TDH-AS1, FAM86B1, AC145124.1, LINC00681, DLC1, FGL1, CSGALNACT1-AS1, AC107373.2,
NEFL, DOCK5, ENSG00000253813, ELP3, RNA5SP259, UBXN8, NRG1, AC137579.1, ENSG00000248585, AC104393.1, SNTG1, ENSG00000289095, PCMTD1, ENSG00000228801, RNU6ATAC32P, SNORD54, MIR4470, NKAIN3, LINC01299, VXN, SGK3, PRDM14, ELOC, RNU6-1300P, CRISPLD1,
PKIA-AS1, ENSG00000253391, HEY1, LINC01607, LOC124901966, ENSG00000260317, ENSG00000254331, ZNF704, LOC101927141, E2F5, ENSG00000253680, LOC105375635, RBM12B, RBM12B-DT, MIR378D2HG, MIR378D2, STK3, ANKRD46, NACA4P, ENSG00000253991, MTND1P5, SLC25A32, DCAF13, ENSG00000253434, CSMD3,
UTP23, ATAD2, FBXO32, SQLE, NSMCE2, AC084116.1, CASC11, MYC, GSDMC, ZNF696, FBXL6, SLC52A2, DOCK8, DOCK8-AS1, ENSG00000228322, IL33, UHRF2, ENSG00000233367, AL513412.1, LURAP1L-AS1, LINC00583, BNC2-AS1, ENSG00000228810, ENSG00000276667, DMRTA1,
AL451137.2, TRBV23OR9-2, DCTN3, ENSG00000288586, TESK1, MELK, ARMC8P1, ENSG00000184523, ZNF658, AL353770.4, FXN, ENSG00000285130, ENSG00000236060, ZFAND5, CYP1D1P, RNU6-1228P, VPS13A, VPS13A-AS1, GNA14, PSAT1, UBQLN1, UBQLN1-AS1, LOC124900638, ISCA1, ENSG00000288968,
DIRAS2, ROR2, IARS1, ECM2, ENSG00000159712, CORO2A, GALNT12, LOC124902229, COL15A1, ZNF189, MRPL50, ELP1, ENSG00000259953, ALAD, COL27A1, AKNA, FBXW2, B3GALT9, PSMD5, OR1N1, ZBTB26, RNY1P15, LHX2-AS1, ENSG00000232630, HSPA5,
HSPA5-DT, GAPVD1, DYNC2I2, LINC01503, ENSG00000289000, GTF3C5, LOC105376306, RNU6ATAC, GTPBP6, ENSG00000196433, ENSG00000237490, AP1S2, SYAP1, ENSG00000196564, PHEX-AS1, ENSG00000289084, PTCHD1, ENSG00000273704, AL592156.2, SRPX, TSPAN7, LINC01283, CASK, AC136489.1, CHST7,
ENSG00000204904, AL591503.1, ZNF630, AC244636.3, ENSG00000227302, PQBP1, TIMM17B, SLC35A2, GRIPAP1, GNL3L, MAGED2, OPHN1, YIPF6, ENSG00000289038, KIF4A, SNX12, ZMYM3, NONO, TAF1, NHSL2, XIST, FTX, COX7B, PGK1, CENPI,
BEX4, ENSG00000289923, TSC22D3, MID2, SERTM2, MCTS1, MBNL3, SMIM10L2B, LINC00632, ENSG00000226064, SLITRK4, EOLA1, ENSG00000241489, EOLA1-DT, NSDHL, CETN2, IL9R, ENSG00000241200, ENSG00000234620, DDX11L17, KLHL17, ISG15, ATAD3A, LRRC47, PLEKHG5,
ENSG00000225126, ENSG00000238290, SLC2A5, PIK3CD, TARDBP, PRDM2, CELA2B, CASP9, SZRD1, RPL22P3, RNU1-5P, ATP13A2, ENSG00000288636, UBR4, EMC1-AS1, MRTO4, UBXN10, PLA2G2C, ENSG00000284710, RPS15AP6, AL031005.2, ECE1, KDM1A, TEX46, AL109936.6,
ASAP3, ELOA, AL031280.1, ENSG00000289452, GPATCH3, NR0B2, TENT5B, SYTL1, STX12, AL020997.2, SMPDL3B, SESN2, RCC1, SNHG3, ENSG00000231468, TRNAU1AP, ENSG00000277916, RN7SKP91, PEF1, ENSG00000235790, AC114488.3, COL16A1, RN7SKP16, HMGB4, C1orf94,
SMIM12, C1orf216, AGO3, AL139286.2, RPS29P6, SNIP1, RRAGC, RRAGC-DT, PPIEL, TRIT1, SMAP2, ENSG00000290111, ZNF684, AL356379.2, NFYC, ENSG00000272145, ELOVL1, ENSG00000288772, KDM4A, ENSG00000284989, SLC6A9, TMEM53, ARMH1, DYNLT4, ENSG00000290041,
ENSG00000229815, LINC01144, COX7BP4, TSPAN1, TAL1, AL691459.1, LINC01562, NRDC, ZFYVE9, ZYG11B, AL355483.1, USP24, PRKAA2, HOOK1, PATJ, LOC441887, ROR1, MIR101-1, MIR3671, AL513493.1, SGIP1, AL133320.2, IL23R, SERBP1, GNG12-AS1,
AC092813.2, ENSG00000233099, ENSG00000288822, ENSG00000229486, LINC01555, PKN2, AL596214.1, LRRC8C, LRRC8C-DT, ENSG00000271949, ENSG00000226773, RNU4-59P, ENSG00000289544, MTCO2P21, RN7SL440P, LOC105379825, LINC02607, PTBP2, ENSG00000288810, LINC01776, PLPPR4, PALMD, AL589990.1, PRPF38B, ENSG00000290126,
WDR47, DRAM2, DENND2D, RAP1A, INKA2-AS1, MIR4256, MOV10, RHOC, HIPK1-AS1, ENSG00000236480, TSHB, VTCN1, LOC101929178, RNVU1-19, AC253572.2, LINC02798, ENSG00000233586, AC246785.3, AC245014.1, AC241644.1, AC241644.2, GJA8, GPHRB, NBPF11, OTUD7B,
RNU2-17P, PRPF3, C1orf56, CDC42SE1, CGN, THEM4, PYGO2, ENSG00000271380, MIR4258, ENTREP3, ASH1L, RAB25, LOC124900449, CCT3, IQGAP3, NAXE, AL138899.1, ENSG00000290105, CFAP45, MIR4259, ENSG00000287040, UFC1, ADAMTS4, MPZ, SDHC,
RGS5, LINC01363, CREG1, BLZF1, NME7, SLC19A2, Z99572.1, FIRRM, METTL18, VAMP4, ZBTB37, RNA5SP67, CACYBP, COP1, LOC124904756, ASTN1, IER5, ENSG00000289589, GLUL, SMG7, EDEM3, BRINP3, ENSG00000271187, ENSG00000235121, AL691482.3,
RNU6-89P, ENSG00000235449, ENSG00000231547, ENSG00000288925, LARP7P1, RBBP5, DSTYK, ENSG00000278684, ENSG00000225712, SYT14, RPS28P2, ANGEL2, PTPN14, ENSG00000229016, ENSG00000223375, ENSG00000218283, C1orf115, TAF1A, TAF1A-AS1, FAM177B, CAPN2, SEPTIN7P13, ENSG00000291068, SDE2, ENSG00000289341,
MIXL1, ENSG00000275406, LOC124904530, MRPL55, ENSG00000279306, LOC101927711, ENSG00000236244, ENSG00000289377, RBM34, ENSG00000289114, LYST, LGALS8, LGALS8-AS1, RNU6-725P, LINC01139, AL359551.1, ENSG00000227854, RPS7P5, RPS11P2, LOC100506929, SDCCAG8, MIR4677, AL591721.1, AL590483.4, ENSG00000229112,
OR11L1, SH3BP5L, MIR3124, PITRM1, MANCR, AKR1C8, NET1, RPL32P23, KIN, ATP5F1C, MIR548AK, NMT2, SLC39A12, CACNB2, DNAJC1, RNA5SP306, PDSS1, SELENOOLP, ENSG00000279212, ANKRD26, MASTL, LYZL1, RNU6-908P, MAP3K8, ITGB1,
GJD4, ZNF25, ZNF25-DT, ENSG00000289158, IPMK, BICC1, AC022387.2, ENSG00000277056, DNAJC12, AL596223.2, NODAL, ECD, FAM149B1, DNAJC9, DNAJC9-AS1, MSS51, PPP3CB, PPP3CB-AS1, RNU6-883P, USP54, CHCHD1, ENSG00000288823, VDAC2, ENSG00000225652, RNA5SP321,
ZMIZ1, ENSG00000235924, ENSG00000230091, NRG3, AL603756.1, CCSER2, BMPR1A, AC067750.1, MINPP1, MIR4678, ENSG00000286445, KLLN, MLDHR, IFIT1, ANKRD1, TNKS2-DT, FRA10AC1, LGI1, ARHGAP19, ARHGAP19-SLIT1, MORN4, NKX2-3, BLOC1S2, MRPL43, TWNK,
KAZALD1, ENSG00000288844, LBX1-AS1, MIR3158-1, MIR3158-2, HPS6, SLK, ENSG00000289744, SORCS1, ENSG00000233547, AFAP1L2, ENSG00000228169, TRUB1, LINC02674, RAB11FIP2, CASC2, ENSG00000227307, AC063960.1, ZRANB1, NPS, AC131934.1, DEAF1, TMEM80, LINC02688, DUSP8,
CARS1, AC108448.3, NUP98, OR51C4P, OR51A7, OR52E1, AC113331.1, ENSG00000224295, TAF10, ENSG00000255390, ZNF214, NLRP14, OLFML1, AKIP1, LOC101928053, AC013549.3, SAA4, ENSG00000240036, ENSG00000241950, LOC101929918, CAT, ENSG00000255443, AC090692.1, PRR5L, ENSG00000279675,
AC068205.2, ACCS, MAPK8IP1, CREB3L1, LRP4, TRIM48, OR5J7P, TIMM10, ENSG00000255146, AP001652.1, MRPL16, MYRF, MIR1908, FTH1, ENSG00000279491, SNORA57, CSKMT, ENSG00000255432, C11orf98, LRRN4CL, NXF1, SNORD28, SLC22A6, MARK2, RNU6-45P,
PPP2R5B, ARL2, ARL2-SNX15, SAC3D1, TIGD3, ENSG00000289231, PCNX3, RN7SL309P, BANF1, EIF1AD, PACS1, ENSG00000254762, YIF1A, AP001107.3, SLC29A2, CTSF, CORO1B, TCIRG1, ENSG00000289908, ENSG00000250508, AP000879.1, AP003498.1, MRPL48, COA4, C2CD3,
PPME1, PGM2L1, AP001085.1, MIR548AL, POLD3, ALG8, ENSG00000276179, CREBZF, SYTL2, CCDC83, ENSG00000279742, ENSG00000279341, ANKRD49, AP000943.1, ENSG00000255666, AMOTL1, MTMR2, ANGPTL5, AP001486.2, DYNC2H1, AP003043.1, LINC02552, RNU4-55P, MSANTD4, KBTBD3,
ELMOD1, DDX10, DLAT, ENSG00000279818, AP002991.2, LNC-RHL1, ARCN1, ENSG00000255121, HMBS, LOC124900316, MFRP, AP001360.3, AP001924.1, AP001924.2, SNORD14C, OR6M3P, SPA17, SIAE, HYLS1, VSIG10L2, CDON, FLI1, KCNJ5, APLP2, ENSG00000255220,
VPS26B, NCAPD3, B3GAT1, RPS4XP14, ITFG2, ITFG2-AS1, ENSG00000258325, ENSG00000227081, KCNA5, C1RL, C1RL-AS1, AC006517.2, AC092745.1, ENSG00000255790, MANSC1, AC022276.1, PLBD1-AS2, RERG, ENSG00000240328, ENSG00000287075, SLCO1A2, RECQL, GOLT1B, AC019209.1, SSPN-AS1,
MED21, MRPS35, LINC02387, ENSG00000256987, ENSG00000271357, AC084824.4, AC087588.2, ABCD2, LOC100129078, AC090630.1, LINC02461, DBX2, AC079906.1, LOC124900322, SENP1, DDX23, ARF3, ENSG00000272822, KMT2D, ENSG00000291295, PRPH, CERS5, POU6F1, ANKRD33, ENSG00000257125,
AC068888.2, AAAS, TARBP2, AC023509.3, NFE2, LACRT, DNAJC14, TMEM198B, ENSG00000257966, AC025162.1, ZC3H10, GLS2, ENSG00000285528, SDR9C7, R3HDM2, R3HDM2-DT, GLI1, MARS1, SLC26A10P, AGAP2, TSFM, ENSG00000257953, LINC03235, LOC101927608, ENSG00000222210,
AC080011.1, RPL21P104, RPL32P26, PPM1H, AC135279.4, AC078962.1, LEMD3, CCT2, MIR3913-1, MIR3913-2, BEST3, ZFC3H1, THAP2, ENSG00000258064, ATXN7L3B, MYF6, KITLG, LOC105369885, LINC02412, MRPL42, MIR7844, ENSG00000257847, NDUFA12, NTN4, LTA4H,
AC007656.2, TMPO, LINC00485, HCFC2, GLT8D2, CHST11, NOPCHAP1, C12orf75, CKAP4, AC079174.1, RFX4, PWP1, AC008119.1, RNU7-169P, TCHP, ENSG00000279360, ATP2A2, ENSG00000289311, PPTC7, TCTN1, RNA5SP373, PTPN11, DRC10, ENSG00000257359, AC009387.1,
MIR4472-2, RNFT2, AC083806.3, KSR2, AC087885.1, HSPB8, RPLP0, RNU4-1, ENSG00000239881, SRSF9, AC069209.1, AC069209.2, AC127002.2, AC026333.3, ENSG00000280120, SBNO1-AS1, LOC105370047, LOC124903045, ENSG00000256128, AC079949.2, ENSG00000265061, MIR3612, FBRSL1, PGAM5, ANKLE2,
CHFR, ENSG00000236617, ZNF891, ZNF10, ENSG00000256825, TPTE2-AS1, PSPC1, ENSG00000289235, LOC124903135, ENSG00000218198, LNX2, GSX1, LINC00543, POMP, ENSG00000289569, MTUS2, SLC7A1, ENSG00000279499, ENSG00000237879, ENSG00000236094, AL139081.2, LINC00457, CCDC169, CCDC169-SOHLH2, ENSG00000215486,
LHFPL6, WBP4, MTRF1, ENSG00000231404, RNU6-74P, DGKH, ENSG00000230731, ERICH6B, LPAR6, RCBTB2, ENSG00000289900, CAB39L, AL157817.1, MIR1297, AL445288.1, LINC00358, ENSG00000227969, PIBF1, RPL7P44, FBXL3, MYCBP2-AS1, AC001226.1, EDNRB, OBI1-AS1, LOC780529,
OBI1, CCT5P2, MOB1AP1, MIR18A, MIR19A, MIR17, AL162456.1, AL354811.2, GPC6, AL354811.1, DZIP1, UGGT2, AL442067.1, IPO5, GPR183, MIR4705, FGF14-IT1, FGF14-AS2, ING1, TUBGCP3, AL139384.2, GRTP1, TMEM255B, ENSG00000290702, ENSG00000258863,
RNASE6, NDRG2, LINC00641, METTL3, SALL2, TRAV5, TRAV39, TRAJ28, TRAJ27, ENSG00000280129, PSMB5, AL136419.2, LINC02282, PRKD1, ENSG00000258474, ARHGAP5, ENSG00000258655, AL161851.2, CFL2, AL133304.3, LINC00609, ENSG00000200385, ENSG00000286099, LINC02307, RN7SL1,
MIR4504, CDKL1, AL359397.1, LOC102723604, ENSG00000258694, AL365295.1, BMP4, LOC124903317, MAPK1IP1L, FBXO34, AL355773.1, LOC102723670, AL161757.3, LRRC9, AL133299.1, SLC38A6, ENSG00000258777, HSPA2-AS1, ENSG00000289290, CHURC1-FNTB, CHURC1, AL359232.1, ENSG00000289208, ATP6V1D, RPL24P3,
SLC8A3, AC004817.3, RGS6, ACOT2, PNMA1, VRTN, MLH3, RNU4ATAC14P, POMT2, NOXRED1, MTCYBP27, TTC7B-AS1, RNU6-1258P, LINC02292, SNHG10, SCARNA13, AL132819.1, BAG5, COA8, ENSG00000256500, AL049840.3, AL049840.4, AL049840.5, SIVA1, HERC2P2,
CYFIP1, ARHGAP11B-DT, ARHGAP11B, ENSG00000259720, NOP10, NUTM1, MIR8063, EHD4, FRMD5, COPS2, ENSG00000259467, LOC107983981, ENSG00000259301, AC090517.2, LINC00926, RPS13P7, ANXA2, MIR190A, TPM1, HERC1, AC013553.3, SNORD16, SNORD18B, ENSG00000280554, MAP2K5-DT,
ANP32A, AC027088.5, KIF23-AS1, THAP10, THSD4, CELF6, ENSG00000273025, REC114, STOML1, CLK3, AC100835.1, ULK3, LOC124900369, PTPN9, ENSG00000260235, IDH3A, CHRNA5, CTSH, ENSG00000289561, MTHFS, RNU6-380P, LOC105370921, UBE2Q2P2, CPEB1-AS1, ENSG00000254779,
LOC105370947, ENSG00000291159, AC012291.2, NIFKP8, MRPS11, MRPL46, MIR9-3, TICRR, U7, CRAT37, ENSG00000258741, ENSG00000251209, AC118658.1, MEF2A, CHSY1, POLR3K, SNRNP25, RHBDF1, NPRL3, HBQ1, RHOT2, SSTR5, SSTR5-AS1, RNPS1, TEDC2-AS1,
SRRM2, SRRM2-AS1, TIGD7, ZNF75A, DPPA3P6, VASN, AC023830.2, SEC14L5, ENSG00000260338, AC018767.1, LINC01195, AC009121.4, MIR193BHG, PARN, ACSM3, AC005632.6, OTOA, LCMT1-AS2, XPO6, CD19, AC009133.2, ENSG00000280607, KCTD13, ENSG00000247735, CORO1A,
FUS, LINC02192, AC096996.3, ABCC11, C16orf78, CYLD-AS2, LINC02128, AC009166.1, IRX3, USB1, ZNF319, SETD6, ENSG00000289004, RNU4-58P, TK2, PHAF1, AC027682.4, ESRP2, AC020978.4, RNU4-30P, TMED6, ENSG00000259900, CYB5B, DDX19A, DDX19A-DT,
FCSK, ENSG00000261348, AP1G1, AC009120.4, BCAR1, ENSG00000287194, MON1B, AC079414.1, WWOX, AC009159.2, C16orf46, ENSG00000245059, MPHOSPH6, ENSG00000261029, MBTPS1, ENSG00000260018, TAF1C, LINC01082, FOXC2, ENSG00000289151, ZNF778, FANCA, ENSG00000263017, MIR3183, MYO1C,
PITPNA, SGSM2, TSR1, ENSG00000289388, ENSG00000280280, METTL16, ENSG00000230201, RN7SL784P, CHRNE, SLC16A13, ASGR1, GABARAP, ENSG00000279641, CLDN7, FGF11, CHRNB1, MPDU1, MPDU1-AS1, SAT2, KCNAB3, ENSG00000262730, CNTROB, TRAPPC1, ENSG00000214999, LOC124903916,
ENSG00000288750, NDEL1, DHRS7C, MYOCD-AS1, CENPV, FLCN, ENSG00000264187, SMCR5, FLII, B9D1, MAPK7, AC004702.1, MAP2K3, SDF2, EFCAB5, NSRP1, MIR423, AC104984.3, CPD, CRLF3, SUZ12, LNCMB1, AC005899.1, AC024610.2, LIG3,
SLFN5, AC022916.1, SLFN12, TAF15, AC015849.2, ENSG00000271013, LOC101927369, MIR4734, AC006449.6, MIR4726, LASP1, MED1, NEUROD2, TOP2A, ENSG00000279806, KRTAP1-1, NKIRAS2, STAT5B, BECN1, MIR6781, ENSG00000267166, AC007993.2, ASB16-AS1, RUNDC3A, RNU6-453P,
MAP3K14, ENSG00000267446, AC002558.3, OSBPL7, LRRC46, MRPL10, SP6, PNPO, ENSG00000234494, AC018521.4, AC004477.3, SNX11, NGFR, ENSG00000279036, ITGA3, PDK2, AC002401.4, LOC101927253, ENSG00000278963, TOB1, TOB1-AS1, ENSG00000279281, MRPS23, METTL2A, AC005972.3,
PSMC5, FTSJ3, ARHGAP27P1-BPTFP1-KPNA2P3, AXIN2, MAP2K6, ENSG00000267653, SSTR2, ENSG00000264860, BTBD17, RNA5SP448, ENSG00000264659, SLC25A19, MIR3678, TRIM65, AC087289.2, RPL7P49, CYGB, AC015802.5, AC005837.4, MIR636, AC111170.1, TNRC6C, AC127496.5, TEPSIN, NDUFAF8,
P4HB, ANAPC11, CYBC1, AC132938.6, ENSG00000262898, AP001178.2, YES1, ENSG00000265179, AP000894.3, NDC80, METTL4, GAPLINC, AP002478.2, RALBP1, AP001109.1, SPIRE1, AP002505.1, RN7SL362P, GREB1L, ABHD3, GATA6, GATA6-AS1, CABYR, ENSG00000266184, AQP4,
LOC107985126, AC021382.1, AC068408.2, ENSG00000280096, RPRD1A, TPGS2, AC015961.1, AC100781.1, ENSG00000289833, ENSG00000267337, SLC14A2, ENSG00000267097, EPG5, LOXHD1, HDHD2, ENSG00000202093, RPL17-C18orf32, RPL17, SNORD58B, DCC, VN1R76P, SNORA37, MBD2, POLI, TCF4-AS1,
LINC01416, AC009271.1, ST8SIA3, ONECUT2, ENSG00000267269, ENSG00000288828, ENSG00000264340, ZNF516-AS1, ENSG00000263146, AC005391.1, SBNO2, REXO1, ADAT3, SCAMP4, DOT1L, OAZ1, ENSG00000273734, SLC39A3, ENSG00000267001, ZNF554, ENSG00000288906, FZR1, TJP3, SH3GL1, FEM1A,
AC005523.1, RPL36, CATSPERD, SH2D3A, PEX11G, AC008763.1, RNA5SP463, ZNF317, ZNF426, ZNF426-DT, ZNF561-AS1, S1PR5, MIR4748, YIPF2, TIMM29, ECSIT, ZNF439, ENSG00000214189, ENSG00000290812, ZNF563, ZNF442, ENSG00000196826, ZNF564, AC018761.2, RNASEH2A,
RTBDN-AS1, RTBDN, IER2, YJU2B, ENSG00000267582, AC008764.7, ENSG00000279748, JAK3, IL12RB1, PDE4C, ENSG00000259242, ZNF506, ENSG00000267581, ZNF626, ENSG00000269110, RPL36AP51, LINC01224, AC092279.1, ENSG00000283269, LOC100420587, POP4, DPY19L3, GPATCH1, UBA2, LSR,
ETV2, APLP1, ZNF420, AC010632.1, ZNF585B, ZNF570, ZNF569, ZNF540, ZNF571, AC005625.1, ENSG00000267375, AC011455.6, PAK4, RPS16, DLL3, ZNF546, LTBP4, RNU4-60P, CD177, CBLC, GEMIN7, MEIOSIN, DMWD, MIR3190, MIR3191,
CCDC9, AC008532.1, NOP53, SELENOW, ODAD1, CA11, FUT1, BCAT2, TRPM4, SNORD32A, NOSIP, PRRG2, AP2A1, ZNF473CR, ZNF473-AS1, SYT3, SMIM47, ENSG00000269388, LINC01530, ZNF350, ZNF836, ENSG00000267827, AC010320.1, ZNF766, ZNF610,
ZNF28, ZNF468, ZNF160, MIR512-2, UBE2S, NAT14, ZNF444, TPRG1LP1, ZNF552, ZNF418, ZNF837, SLC27A5, TRIM28, RN7SL525P, UBE2M, ENSG00000267858, ENSG00000280360, RNASEH1, RNASEH1-DT, ENSG00000286905, COLEC11, RSAD2, CMPK2, ENSG00000223884, AC007463.1,
ENSG00000236008, YWHAQ, KLF11, HPCAL1, ODC1, AC012456.2, GACAT3, ENSG00000226041, SMC6, GEN1, LDAH, LINC01884, ENSG00000276087, TRIM54, DPY30, ENSG00000288937, LINC03063, ENSG00000235848, ENSG00000235586, GALM, GEMIN6, THUMPD2, KCNG3, RNU6-137P, THADA,
LRPPRC, ENSG00000288707, ENSG00000274547, AC139712.3, SPTBN1, EML6, RNU6-433P, ENSG00000271134, ENSG00000289943, MIR4434, ENSG00000226756, RN7SL341P, ACTR2, LOC101927661, LINC02831, SMANTIS, MXD1, PCYOX1, ENSG00000233971, EXOC6B, LRRTM4, RNU6-1312P, RNU6-674P, AC062037.3, GGCX,
VAMP8, CD8A, MIR4780, MRPS5, ANKRD36, ENSG00000270252, INPP4A, RNF149, MIR5696, IL1R1, IL1R1-AS1, LINC01159, AC009505.1, SULT1C2P2, RANBP2, ENSG00000233307, BUB1, LOC105373554, BCL2L11, MIR4435-2, ZC3H8, ZC3H6, DPP10, LOC124907878, ENSG00000235491,
LINC02572, ENSG00000286957, CCDC74B, MTND4P27, FAM168B, LOC100420006, LINC03124, NCKAP5-AS1, NCKAP5, AC009951.5, AC009480.1, RBM43, RIF1, LINC01876, NR4A2, RPLP0P7, AC096589.1, TANC1, WDSUB1, BAZ2B-AS1, PSMD14, RNA5SP108, SCN3A, SCN7A, METTL5,
ENSG00000275414, GAD1, AC007405.2, ENSG00000228507, ENSG00000234061, METAP1D, AC104088.3, ATP5MC3, ENSG00000279160, ENSG00000279205, PLEKHA3, ENSG00000260742, ENSG00000289205, ENSG00000288866, ENSG00000288900, HNRNPA3P15, SF3B1, MARS2, NIF3L1, PPIL3, ENSG00000183308, ENSG00000224672, CFLAR-AS1, MTATP6P16, MTCO2P16,
AC069148.1, SNORD70B, RAPH1, PPIAP68, CREB1, ENSG00000223725, C2orf80, H3P9, ACADL, MTND2P23, MTCO1P46, ENSG00000289002, AC072062.1, IGFBP5, GPBAR1, RNF25, STK36, CRYBA2, TUBA4A, TUBA4B, AC093083.1, ENSG00000234446, AP1S3, NYAP2, COL4A3,
RPL17P11, ENSG00000248114, AC093642.1, SNPH, SDCBP2, FKBP1A, MIR6869, AL117335.1, PDYN-AS1, ENSG00000289955, TGM6, DDRGK1, ENSG00000288577, ENSG00000274949, SMOX, PROKR2, GPCPD1, SHLD1, CRLS1, MCM8-AS1, ESF1, NDUFAF5, AL034428.1, DSTN, LOC105372564,
AL390037.1, ACSS1, NINL, NANP, ZNF337-AS1, ABALON, BCL2L1, PDRG1, TM9SF4, ENSG00000286311, AL035071.2, PUDPP3, ACSS2, CPNE1, RBM12, RPF2P1, PHF20, AL035420.1, NORAD, DLGAP4, CTNNBL1, SACK1D, DHX35, ENSG00000261431, AL023803.3,
EMILIN3, LOC100131496, LOC101927377, ENSG00000289072, B4GALT5, ENSG00000228663, ENSG00000279835, SALL4, AL391097.2, AL109930.1, PMEPA1, NKILA, AL050327.1, SYCP2, FAM217B, ENSG00000223669, SOX18, ENSG00000279390, BTG3-AS1, C21orf91, CHODL, JAM2, APP, CYYR1-AS1, MIS18A,
SYNJ1, PAXBP1-AS1, LOC101928107, DNAJC28, LOC124905013, ENSG00000159216, CLDN14-AS1, ENSG00000289221, CLDN14, AP000696.2, LCA5L, SLC37A1, LRRC3, LRRC3-DT, KRTAP10-12, TSPEAR, ENSG00000230982, CECR2, LINC01637, UBE2L3, LOC107985532, MIR301B, ENSG00000284630, YPEL1, ENSG00000224086,
IGLV2-33, Z98949.3, RNA5SP495, ENSG00000278292, EIF4ENIF1, ENSG00000230866, RFPL3, MYH9, C1QTNF6, GCAT, SOX10, PLA2G6, SUN2, DNAL4, CBX6, APOBEC3B-AS1, EP300, MIR1281, ENSG00000184068, LOC101927344, BIK, ENSG00000228807, PRR5, PRR5-ARHGAP8, EPIC1,
ENSG00000288834, SCO2, AC002056.2, CNTN4-AS2, ENSG00000237990, CRBN, AC034195.1, AC066585.1, RPUSD3, IL17RE, ATG7, ENSG00000224263, MKRN2, MRPS25, AC027129.1, BTD, ENSG00000270409, ENSG00000279465, LOC105376975, KAT2B, ZNF385D, MIR4442, ENSG00000213872, SLC4A7, ENSG00000232167,
AC116035.1, FBXL2, LOC124909362, WDR48, SCN11A, LOC105377035, MYRIP, ZNF621, CCK, AC018358.1, VIPR1, NKTR, SNRK, ABHD5, ENSG00000271192, TMEM42, MIR564, SLC6A20, ENSG00000288720, LZTFL1, SPINK8, FBXW12, UQCRC1, RASSF1, RASSF1-AS1,
C3orf18, HEMK1, MIR4787, ENSG00000240959, RAD54L2, ENSG00000280422, BAP1, GNL3, PBRM1, AC115282.2, IL17RD, DNAH12, RNU6-483P, SLMAP, PRICKLE2-AS3, LRIG1, LSP1P2, ENSG00000242953, AC117461.1, GBE1, LOC105377198, LOC128031834, C3orf38, GAPDHP50, MIR3921,
TBC1D23, ENSG00000239828, HHLA2, DPPA2, CD96, ABHD10, DRD3, RN7SL815P, ARHGAP31-AS1, TIMMDC1, ENSG00000272662, COX17, GPR156, MIR198, SEC22A, ENSG00000250174, RPS26P22, AC112484.3, ENSG00000290242, CNBP, LOC105374101, EFCAB12, MBD4, IFT122, TMCC1-DT,
COL6A5, ENSG00000249098, LOC100420298, NUDT16L2P, MRPL3, LOC105374114, ENSG00000240006, LINC01391, PLS1, CHST2, ENSG00000239941, LOC105374171, AC104472.5, ENSG00000230457, SCHIP1, LOC124900554, NMD3, LINC02023, HMGN2P26, CLDN11, ENSG00000285218, PLD1, RNU6-681P, ACTL6A, NDUFB5,
MRPL47, ENSG00000288698, TTC14, TTC14-DT, CCDC39, ENSG00000276074, SOX2, ENSG00000289435, AC012081.1, B3GNT5, MCF2L2, ABCC5, AC131235.3, MAP3K13, TRA2B, ENSG00000280270, MIR28, P3H2, P3H2-AS1, CLDN1, CCDC50, PLAAT1, LSG1, RNU7-18P, UBXN7
